Organism: Caenorhabditis elegans
Source: WormBase anatomy annotations

Genes expressed here (5):
- hcp-3 (Histone H3-like centromeric protein hcp-3): uncertain, WBPaper00005281
- egl-18 (Putative transcription factor egl-18): WBPaper00004833
- elt-6 (Transcription factor elt-6): WBPaper00004833
- hlh-14 (Helix-loop-helix protein 14): WBPaper00006354
- ten-1 (EGF-like domain-containing protein;Teneurin-1;Tox-GHH domain-containing protein): WBPaper00025239

Structure: ABprapppaap
embryonic cell
Identifier: WBbt:0005937
Parent terms: is a apoptotic cell; is a embryonic cell
